Disease: autosomal dominant nonsyndromic deafness 75
Species: Danio rerio
Database: Alliance of Genome Resources disease annotations
Description: An autosomal dominant nonsyndromic deafness that has material basis in heterozygous mutation in the TRRAP gene on chromosome 7q22.1.
Identifier: DOID:0112166
Synonyms: autosomal dominant deafness 75; DFNA75; HEARING LOSS, AUTOSOMAL DOMINANT 75
Parent terms: is a autosomal dominant nonsyndromic deafness
Evidence codes: IEA electronic annotation

Associated genes (1):
- trrap (transformation/transcription domain-associated protein): implicated via orthology, IEA based on TRRAP (Hsa)
